Organism: Homo sapiens
Source: DGIdb

Targets (19):
- APP (amyloid beta precursor protein): DTC
- AR (androgen receptor): DTC
- BLM (BLM RecQ like helicase): DTC
- CYP3A4 (cytochrome P450 family 3 subfamily A member 4): DTC
- ESR1 (estrogen receptor 1): DTC
- EYA2 (EYA transcriptional coactivator and phosphatase 2): DTC
- FEN1 (flap structure-specific endonuclease 1): DTC
- GBA1 (glucosylceramidase beta 1): DTC
- KCNH2 (potassium voltage-gated channel subfamily H member 2): DTC
- MAPK1 (mitogen-activated protein kinase 1): DTC
- MAPT (microtubule associated protein tau): DTC
- PPARG (peroxisome proliferator activated receptor gamma): DTC
- RECQL (RecQ like helicase): DTC
- RORC (RAR related orphan receptor C): DTC
- SNCA (synuclein alpha): DTC
- THRB (thyroid hormone receptor beta): DTC
- USP1 (ubiquitin specific peptidase 1): DTC
- USP2 (ubiquitin specific peptidase 2): DTC
- VDR (vitamin D receptor): DTC

Compound: GENTIAN VIOLET CATION
